Organism: Homo sapiens
Source: Enrichr library DGIdb Drug Targets 2024
Set type: protein targets of a drug or compound
Resource: https://dgidb.org/

Genes (9):
EGFR, ERBB2, ERBB4, FLT4, FYN, LCK, LYN, SRC, YES1

Gene set: JNJ 26483327
